microRNA set: negative regulation of ERBB signaling pathway
Species: Homo sapiens
Database: miEAA, miRPathDB GO Biological process mature

microRNAs (7):
hsa-miR-133a-3p, hsa-miR-200a-3p, hsa-miR-21-5p, hsa-miR-27a-5p, hsa-miR-3193, hsa-miR-34a-5p, hsa-miR-376a-2-5p
